Organism: Mus musculus
Source: miEAA, miRWalk GO mature

microRNAs (3):
- mmu-miR-15a-5p
- mmu-miR-30e-5p
- mmu-miR-7b-5p

microRNA set: GO0004659 prenyltransferase activity
